axonal spine
Canis lupus familiaris, Gene Ontology annotations

A spine that originates from the axon, usually from the initial segment.

Identifier: GO:0044308
Synonyms: axon spine
Parent terms: is a neuron spine; part of axon
Aspect: cellular component
Evidence codes: IEA electronic annotation

Genes annotated directly (1):
- SLC9A6 (solute carrier family 9 member A6): located in, IEA
